Organism: Homo sapiens
Source: PTMsigDB
Category: disease-associated sites curated by PhosphoSitePlus

Proteins with sites that go up (41):
- AKT2 (AKT serine/threonine kinase 2): S474 up; PMID 10822383
- BAD (BCL2 associated agonist of cell death): S75 up; S99 up; S118 up; PMID 21849418
- COPB2 (coat protein complex I subunit beta 2): S859 up; T861 up; PMID 34676262
- CTNNB1 (catenin beta 1): S33 up; PMID 17001009
- ERBB3 (erb-b2 receptor tyrosine kinase 3): Y1289 up; PMID 20227043
- ETS1 (ETS proto-oncogene 1, transcription factor): S269 up; T265 up; PMID 34023818
- EZH2 (enhancer of zeste 2 polycomb repressive complex 2 subunit): T311 up; PMID 29351847
- FUBP1 (far upstream element binding protein 1): S630 up; S99 up; PMID 35274005
- FYN (FYN proto-oncogene, Src family tyrosine kinase): T421 up; Y420 up; PMID 32294438
- GSK3B (glycogen synthase kinase 3 beta): S9 up; PMID 15208673
- HSF1 (heat shock transcription factor 1): S303 up; S307 up; S326 up; PMID 34239690, 28415561
- HSPD1 (heat shock protein family D (Hsp60) member 1): S70 up; PMID 34557266
- IRF1 (interferon regulatory factor 1): K299-sm up; K275-sm up
- IRS2 (insulin receptor substrate 2): S1100 up; PMID 17001009
- ITPKB (inositol-trisphosphate 3-kinase B): S174 up; PMID 35039634
- JUN (Jun proto-oncogene, AP-1 transcription factor subunit): S73 up; PMID 17001009
- JUND (JunD proto-oncogene, AP-1 transcription factor subunit): S100 up; PMID 17001009
- KRT17 (keratin 17): S24 up; S39 up; S13 up; S32 up; PMID 35116305
- LCK (LCK proto-oncogene, Src family tyrosine kinase): T395 up; Y394 up; PMID 32294438
- MSH6 (mutS homolog 6): S830 up; PMID 34941572
- MTOR (mechanistic target of rapamycin kinase): S2448 up; PMID 15208673
- MYC (MYC proto-oncogene, bHLH transcription factor): Y74 up; PMID 23318434
- MYLK (myosin light chain kinase): S343 up; PMID 35278271
- P0DMV8: K561-m2 up; K561-m1 up
- PAK1 (p21 (RAC1) activated kinase 1): T212 up; T423 up; PMID 19876919
- PAK2 (p21 (RAC1) activated kinase 2): S20 up; PMID 19876919
- PEA15 (proliferation and apoptosis adaptor protein 15): S116 up; S104 up; PMID 32047549
- PHB1 (prohibitin 1): Y259 up
- PLEKHA6 (pleckstrin homology domain containing A6): S455 up; PMID 17001009
- PTK2 (protein tyrosine kinase 2): Y397 up; PMID 35201437
- RB1 (RB transcriptional corepressor 1): S807 up; T356 up; PMID 28319064
- RIPOR1 (RHO family interacting cell polarization regulator 1): S453 up; PMID 17001009
- SMARCA4 (SWI/SNF related BAF chromatin remodeling complex subunit ATPase 4): S699 up; PMID 34675941
- SNAI1 (snail family transcriptional repressor 1): S107 up; PMID 31209060
- SND1 (staphylococcal nuclease and tudor domain containing 1): S426 up; PMID 32645525
- SPDL1 (spindle apparatus coiled-coil protein 1): S555 up; PMID 35093072
- SRC (SRC proto-oncogene, non-receptor tyrosine kinase): T420 up; Y419 up; PMID 32294438
- SYNM (synemin): S429 up; PMID 17001009
- TNS3 (tensin 3): S1441 up; PMID 17001009
- TOP1 (DNA topoisomerase I): S506 up; PMID 26248194
- YES1 (YES proto-oncogene 1, Src family tyrosine kinase): T427 up; Y426 up; PMID 32294438

Proteins with sites that go down (2):
- P62805: K20-m3 down; K16-ac down; K12-ac down
- P68431: K27-m3 down

Proteins with sites that go both ways (3):
- AKT1 (AKT serine/threonine kinase 1): S473 up; T308 down; PMID 15208673, 20153512
- STK4 (serine/threonine kinase 4): T120 up; T183 down; PMID 19940129
- TP53 (tumor protein p53): S20 up; S392 up; K120-ac down; PMID 20009884

Signature: ovarian cancer
